auditory behavior
Macaca mulatta, Gene Ontology annotations

The behavior of an organism in response to a sound.

Identifier: GO:0031223
Synonyms: auditory behaviour; behavioral response to sound; behavioural response to sound
Parent terms: is a mechanosensory behavior; part of response to auditory stimulus
Child terms with annotated genes: vocal learning (5)
Aspect: biological process
Evidence codes: IEA electronic annotation

Genes annotated directly (2):
- NEUROG1 (neurogenin 1): involved in, IEA
- TIFAB (TIFA inhibitor): involved in, IEA

Further genes annotated to more specific terms (5):
- CNTNAP2 (contactin associated protein 2)
- HTT (huntingtin)
- NRXN1 (neurexin 1)
- NRXN2 (neurexin 2)
- STRA6 (signaling receptor and transporter of retinol STRA6)
